# nephroblastoma

Organism: Rattus norvegicus
Source: Rat Genome Database disease ontology annotations
Evidence codes: IEP expression pattern; ISO sequence orthology; ISS sequence or structural similarity

A kidney cancer that affects the kidneys and typically occuring in children.

Genes annotated directly (78):
- Abcb1a (ATP binding cassette subfamily B member 1A): disease progression, ISO PMID:11888090
- Amer1 (APC membrane recruitment protein 1): ISO from ClinVar PMID:19079258; ISO from CTD PMID:28825729
- Apoc3 (apolipoprotein C3): ISO PMID:22160518
- Arid1a (AT-rich interaction domain 1A): ISO from CTD PMID:28825729
- Asxl1 (ASXL transcriptional regulator 1): ISO from CTD PMID:28825729
- Bcl2l1 (Bcl2-like 1): disease progression, ISO PMID:15717629
- Bcor (BCL6 co-repressor): ISO from CTD PMID:28825729
- Bcorl1 (BCL6 co-repressor-like 1): ISO from CTD PMID:28825729
- Bmp4 (bone morphogenetic protein 4): ISO from ClinVar PMID:19249007
- Bmp7 (bone morphogenetic protein 7): IEP PMID:9808158
- Brca2 (BRCA2, DNA repair associated): ISO from CTD; ISO from OMIM; ISO from ClinVar PMID:10227398; 7 more | susceptibility, ISO PMID:15689453
- Ccnd2 (cyclin D2): ISO PMID:15797629
- Cd44 (CD44 molecule): ISO PMID:12131349
- Cdk15 (cyclin-dependent kinase 15): ISO PMID:12057921
- Cdk4 (cyclin-dependent kinase 4): disease progression, ISO PMID:15797629
- Cdkn1b (cyclin-dependent kinase inhibitor 1B): disease progression, ISO PMID:14760081
- Cdkn2a (cyclin-dependent kinase inhibitor 2A): ISO PMID:17369505
- Cdkn2a_v1: ISO PMID:17369505
- Chek2 (checkpoint kinase 2): ISO from ClinVar PMID:10617473
- Col6a3 (collagen type VI alpha 3 chain): ISO from CTD PMID:28825729
- Col7a1 (collagen type VII alpha 1 chain): ISO from ClinVar PMID:10504458
- Ctnnb1 (catenin beta 1): ISO from ClinVar PMID:10597266; ISO PMID:12239584; ISO PMID:12890743; 1 more
- Cxcr2 (C-X-C motif chemokine receptor 2): ISO PMID:17634442
- Dgcr8 (DGCR8 microprocessor complex subunit): ISO from CTD PMID:28825729
- Dicer1 (dicer 1 ribonuclease III): ISO from CTD PMID:28825729
- Dis3l2 (DIS3-like 3'-5' exoribonuclease 2): ISO PMID:22306653
- Drosha (drosha ribonuclease III): ISO from CTD PMID:28825729
- Erbb2 (erb-b2 receptor tyrosine kinase 2): ISO PMID:16932912
- Fancm (FA complementation group M): ISO from ClinVar PMID:17289582
- Flt1 (Fms related receptor tyrosine kinase 1): severity, ISO PMID:12560388
- Fzd6 (frizzled class receptor 6): ISO from ClinVar
- Fzd7 (frizzled class receptor 7): ISO PMID:12057921
- Glipr1 (GLI pathogenesis-related 1): ISO from CTD PMID:18030365
- Gpc3 (glypican 3): ISO from CTD; ISO from OMIM; ISO from ClinVar PMID:10402475
- Gpc4 (glypican 4): ISO from CTD; ISO from ClinVar PMID:25741868
- H19 (H19 imprinted maternally expressed transcript): ISO from CTD | susceptibility, ISO PMID:11436121
- Hif1a (hypoxia inducible factor 1 subunit alpha): severity, ISO PMID:17937859
- Igf1r (insulin-like growth factor 1 receptor): ISO PMID:22529373; ISO PMID:8390684 | treatment, ISO PMID:8390684
- Igf2 (insulin-like growth factor 2): ISO from CTD PMID:8252039
- Igf2r (insulin-like growth factor 2 receptor): ISO PMID:9070652
- Jup (junction plakoglobin): disease progression, ISO PMID:17633921
- Kdm4d (lysine demethylase 4D): ISO PMID:24219278
- Kit (KIT proto-oncogene receptor tyrosine kinase): disease progression, ISO PMID:19010635
- Lin28a (lin-28 RNA binding posttranscriptional regulator A): ISS from MouseDO
- Map3k4 (mitogen activated protein kinase kinase kinase 4): ISO from CTD PMID:28825729
- Max (MYC associated transcriptional regulator X): ISO from CTD PMID:28825729
- Med12 (mediator complex subunit 12): ISO from ClinVar PMID:25741868
- Mllt1 (MLLT1, super elongation complex subunit): ISO from CTD PMID:28825729
- Mthfr (methylenetetrahydrofolate reductase): susceptibility, ISO PMID:19346876
- Myc (MYC proto-oncogene, bHLH transcription factor): ISO PMID:21983638 | severity, ISO PMID:18260125
- Mycn (MYCN proto-oncogene, bHLH transcription factor): ISO from CTD PMID:28825729
- Nono (non-POU domain containing, octamer-binding): ISO from CTD PMID:28825729
- Nynrin (NYN domain and retroviral integrase containing): ISO from ClinVar PMID:28492532
- Pak1 (p21 (RAC1) activated kinase 1): ISO PMID:12165855
- Pax2 (paired box 2): IEP PMID:7937920; ISO PMID:12057921
- Pcna (proliferating cell nuclear antigen): disease progression, ISO PMID:11869017
- Ptgs2 (prostaglandin-endoperoxide synthase 2): ISO PMID:16945639
- Rest (RE1-silencing transcription factor): ISO from CTD PMID:26551668
- Serpinf1 (serpin family F member 1): ISO PMID:16863836
- Six1 (SIX homeobox 1): ISO from CTD PMID:28825729 | severity, ISO PMID:22180226; ISO PMID:25670083
- Six2 (SIX homeobox 2): ISO from CTD PMID:28825729
- Slc2a1 (solute carrier family 2 member 1): severity, ISO PMID:22483234
- Smad4 (SMAD family member 4): ISO from ClinVar PMID:25741868
- Stat1 (signal transducer and activator of transcription 1): ISO PMID:16799645
- Stat3 (signal transducer and activator of transcription 3): disease progression, ISO PMID:17937859
- Terc (telomerase RNA component): disease progression, ISO PMID:16172460
- Tert (telomerase reverse transcriptase): disease progression, ISO PMID:16172460
- Timp4 (TIMP metallopeptidase inhibitor 4): ISO PMID:11466614
- Top2a (DNA topoisomerase II alpha): ISO PMID:12438255; ISO PMID:16556665
- Tp53 (tumor protein p53): ISO from CTD PMID:28825729
- Tp73 (tumor protein p73): ISO PMID:10760569
- Trim28 (tripartite motif-containing 28): ISO from ClinVar PMID:25741868
- Trip13 (thyroid hormone receptor interactor 13): ISO from CTD PMID:28553959
- Vegfc (vascular endothelial growth factor C): disease progression, ISO PMID:17257131
- Vhl (von Hippel-Lindau tumor suppressor): IEP PMID:11880179; ISO from CTD PMID:11880179; ISO from ClinVar PMID:18551016
- Wif1 (Wnt inhibitory factor 1): ISO PMID:16575872
- Wt1 (WT1 transcription factor): ISO from OMIM; ISO from ClinVar PMID:10094551; ISO PMID:1316081; 3 more
- Xpo5 (exportin 5): ISO from CTD PMID:28825729

Further genes annotated to more specific terms (12):
Ar, Bmi1, Ctr9, Dis3, Elp4, Ezh2, Pax6, Pou6f2, Sall1, Suz12, Tek, Vegfa

Identifier: DOID:2154
Synonyms: bilateral Wilms tumor; childhood renal Wilms' cancer; nephroblastomas; renal Wilms tumor; Wilm's tumor; Wilms tumor
Parent terms: is a kidney cancer; is a Complex and Mixed Neoplasms; is a Hereditary Neoplastic Syndromes
Child terms with annotated genes: Perlman syndrome (5); WAGR syndrome (3); Denys-Drash syndrome (2); renal Wilms' tumor (11); hereditary Wilms' tumor (5); Global Developmental Delay, Lung Cysts, Overgrowth, and Wilms Tumor (1)
